Gene list: mcl1a
Species: Danio rerio
Database: FishEnrichr library GO Biological Process 2018
Set type: genes annotated to a Gene Ontology biological process

Genes (53):
- ror1 (receptor tyrosine kinase-like orphan receptor 1)
- ephb4a (eph receptor B4a)
- pimr187 (Pim proto-oncogene, serine/threonine kinase, related 187)
- epha2a (eph receptor A2 a)
- fgf3 (fibroblast growth factor 3)
- dffa (DNA fragmentation factor subunit alpha)
- pim2 (Pim-2 proto-oncogene, serine/threonine kinase)
- ephb3a (eph receptor B3a)
- pimr186 (Pim proto-oncogene, serine/threonine kinase, related 186)
- ppid (peptidylprolyl isomerase D)
- c1ql4l (complement component 1, q subcomponent-like 4 like)
- pimr164 (Pim proto-oncogene, serine/threonine kinase, related 164)
- ntrk3a (neurotrophic tyrosine kinase, receptor, type 3a)
- si:dkey-58i8
- pimr197 (Pim proto-oncogene, serine/threonine kinase, related 197)
- capn3a (calpain 3a, (p94))
- pimr196 (Pim proto-oncogene, serine/threonine kinase, related 196)
- egfra (epidermal growth factor receptor a (erythroblastic leukemia viral (v-erb-b) oncogene homolog, avian))
- rela (RELA proto-oncogene, NF-kB subunit a)
- yap1 (Yes1 associated transcriptional regulator)
- capn3b (calpain 3b)
- ryk (receptor like tyrosine kinase)
- pimr169 (Pim proto-oncogene, serine/threonine kinase, related 169)
- mertka (c-mer proto-oncogene tyrosine kinase a)
- pimr177 (Pim proto-oncogene, serine/threonine kinase, related 177)
- ros1 (c-ros oncogene 1 , receptor tyrosine kinase)
- pimr191 (Pim proto-oncogene, serine/threonine kinase, related 191)
- pim3 (Pim-3 proto-oncogene, serine/threonine kinase)
- pimr179 (Pim proto-oncogene, serine/threonine kinase, related 179)
- ret (ret proto-oncogene receptor tyrosine kinase)
- chm (CHM Rab escort protein)
- prl (prolactin)
- ddr1 (discoidin domain receptor tyrosine kinase 1)
- ntrk3b (neurotrophic tyrosine kinase, receptor, type 3b)
- ntf3 (neurotrophin 3)
- arel1 (apoptosis resistant E3 ubiquitin protein ligase 1)
- pimr175 (Pim proto-oncogene, serine/threonine kinase, related 175)
- pimr188 (Pim proto-oncogene, serine/threonine kinase, related 188)
- ephb4b (eph receptor B4b)
- si:ch211-160d20
- birc6 (baculoviral IAP repeat containing 6)
- si:dkey-40m6
- igf1ra (insulin like growth factor 1a receptor)
- ntrk2b (neurotrophic tyrosine kinase, receptor, type 2b)
- gcgb (glucagon b)
- ntrk2a (neurotrophic tyrosine kinase, receptor, type 2a)
- LOC100329589 (ephrin type-A receptor 7)
- epha2b (eph receptor A2 b)
- ror2 (receptor tyrosine kinase-like orphan receptor 2)
- pimr168 (Pim proto-oncogene, serine/threonine kinase, related 168)
- apex1 (apurinic/apyrimidinic endodeoxyribonuclease 1)
- gcga (glucagon a)
- si:dkey-80c24
